# response to wounding

Organism: Gallus gallus
Source: Gene Ontology annotations
Aspect: biological process
Evidence codes: IBA biological aspect of ancestor; IEA electronic annotation; ISA sequence alignment; ISS sequence or structural similarity

Any process that results in a change in state or activity of a cell or an organism (in terms of movement, secretion, enzyme production, gene expression, etc.) as a result of a stimulus indicating damage to the organism.

Genes annotated directly (4):
- FGFR1OP2 (FGFR1 oncogene partner 2): involved in, IBA
- INHBB (inhibin beta B subunit): involved in, ISS; IEA
- NRP1 (neuropilin 1): involved in, IBA
- TGFB2 (transforming growth factor beta 2): involved in, ISS; IEA; ISA PMID:10401723

Genes annotated directly: involved in, IEA (9):
- CERS2 (ceramide synthase 2)
- ZFP36L2 (ZFP36 like 2 zinc finger CCCH-type)
- SYT11 (synaptotagmin 11)
- PAX6 (paired box 6)
- NPPC (natriuretic peptide C)
- NPR2 (natriuretic peptide receptor 2)
- RIPOR1 (RHO family interacting cell polarization regulator 1)
- A0A8V0YYM3
- TNC (tenascin C)

Further genes annotated to more specific terms (130):
A0A1D5PL70, A0A8V0Z537, A0A8V0Z7X1, A0A8V0ZI40, ADAM17, ADRA2C, ANGPT1, ANGPT2, ANGPT4, ANGPTL1, ANGPTL2, ANGPTL3, ANGPTL4, ANGPTL7, ANO6, ARHGAP24, AXL, BLOC1S4, C6orf89, CD34, CD40LG, CDH7, CHMP1B, CHMP2A, CHMP2B,
CHMP3, CHMP4C, CHMP5, CHMP7, COL5A1, CORO1B, CSPG5, DCBLD2, DSP, DST, DYSF, ENTPD1, EPB41L4B, ERBB2, EVPL, F10, F12, F13A1, F13B, F2, F2RL1, F2RL2, F2RL3, F3, F5,
F7, F9, FERMT3, FGA, FGB, FGF10, FGF2, FGG, FGL1A, FGL1B, FLRT3, FN1, FZD7, GATA2, GATA4, GP5, GP9, HBEGF, HIF1A, HMOX1, HPSE, IFNAR2, IGF1, IL8L2, ITGB3,
ITPR3, KDR, KLKB1, LOC101752065, LOC107050955, LOC112531347, LOC121109863, LOC416197, LOC424748, LOC427816, LOC428593, MACF1, MYH9, MYOZ1, NFKBIZ, NOG, NOTCH2, NREP, P2RY1, P2RY12, P2RY8, PAK1, PDCD10, PEAR1, PLG,
PPL, PRCP, PROC, PROZ, PTK2, RAB3A, RAP2B, RASA3, RHOC, RLTPR, SARM1, SDC4, SERPINA10, SERPIND1, SLC6A4, SMPD1, SRF, SYT7, SYTL4, TFPI2, THBS1, TLR3, TLR4, TOR1A, TREM2,
TSKU, TUBB1, VKORC1, VWF, YAP1

Identifier: GO:0009611
Synonyms: physiological response to wounding
Parent terms: is a response to stress
Child terms with annotated genes: wound healing (126); response to axon injury (6); inflammatory response to wounding (5)
